Organism: Gallus gallus
Source: Gene Ontology annotations
Aspect: biological process
Evidence codes: IBA biological aspect of ancestor; IEA electronic annotation; TAS traceable author statement

Genes annotated directly (2):
- AMH (anti-Mullerian hormone): involved in, IEA; IBA
- TGFB2 (transforming growth factor beta 2): involved in, TAS PMID:15828015

Genes annotated directly: involved in, IEA (5):
AMBRA1 FGF8 IRX5 KIT SALL1

Further genes annotated to more specific terms (47):
C18orf63 SRD5A2 CYP19A1 NUP107 LHCGR ADGRG1 INHBA EIF2B5 ADAM32L2 QSOX2 NPR2 GATA4 SOX9 LEP LRRC6 GATA3 LRP2 TCF21 SLIT3 MAMLD1 FSHB TFAP2C EIF2B2 AR DMRT1
RARA A0A8V1A4K2 FSHR FZD4 ADAM32 WT1 SIX5 SLIT2 NPPC ADAM20 ADAM20L NKX3-1 NR2F2 GATA6 NR5A1 TGFB1 CEBPB FGF9 ADAM32L1 HYAL3 NRIP1 EIF2B4

GO term: gonad development
The process whose specific outcome is the progression of the gonad over time, from its formation to the mature structure. The gonad is an animal organ that produces gametes; in some species it also produces hormones.
Identifier: GO:0008406
Synonyms: gonadogenesis
Parent terms: is a animal organ development; is a reproductive structure development; part of development of primary sexual characteristics
Child terms with annotated genes: male gonad development (31); female gonad development (24)
